Organism: Escherichia coli K-12
Source: Gene Ontology annotations
Aspect: molecular function
Evidence codes: IBA biological aspect of ancestor; IDA direct assay; IEA electronic annotation; IMP mutant phenotype; NAS non-traceable author statement

Genes annotated directly (4):
- potA (spermidine preferential ABC transporter ATP binding subunit): enables, IDA PMID:8366082; IMP PMID:8366082; IEA; IBA
- potB (spermidine preferential ABC transporter membrane subunit PotB): enables, IDA PMID:8366082; IBA
- potC (spermidine preferential ABC transporter membrane subunit PotC): enables, IDA PMID:8366082; IBA
- potG (putrescine ABC transporter ATP binding subunit): enables, IEA

Genes annotated directly: enables, IBA (5):
- potH (putrescine ABC transporter membrane subunit PotH)
- potI (putrescine ABC transporter membrane subunit PotI)
- ynjD (putative ABC transporter ATP-binding protein YnjD)
- ydcT (putative ABC transporter ATP-binding protein YdcT)
- ydcU (putative ABC transporter membrane subunit YdcU)

Complexes and other annotated entities (1):
- Spermidine ABC transporter complex: enables, NAS PMID:11421274

GO term: ABC-type polyamine transporter activity
Catalysis of the reaction: ATP + H2O + polyamine(out) = ADP + phosphate + polyamine(in).
Identifier: GO:0015417
Parent terms: is a polyamine transmembrane transporter activity; is a ABC-type transporter activity
Child terms with annotated genes: ABC-type putrescine transporter activity (2)
